Transcription factor: MTERF4 (mitochondrial transcription termination factor 4)
Species: Homo sapiens
Database: ChEA3 tissue library, pancreas
Content: genes co-expressed with the factor in samples of this tissue

Co-expressed genes (300):
OARD1, TCEAL4, SLC25A53, RP11-33B1.1, GSTA4, ZNG1B, TMEM60, LIPT1, RP11-452N17.1, NDUFAF6, COA5, ETFDH, IAH1, ACOT13, RGS17, RIC3, ZNF226, HTR1F, C22orf39, ZNG1E, PIGF, SPIN2A, MTRES1, TMEM220, PPP1R3E,
KCNMB2, RNF8, IDNK, MED28, MTHFD2L, METTL5, DCTN6, TCEAL2, LEAP2, FAM218A, NMRK1, RUNX1T1, STMN2, GNG7, ZSWIM7, NIPSNAP3A, TMEM242, MRPS33, CNTD1, C7orf25, BEX2, DEMA1, CHCHD7, ORMDL1, CEP15,
VPS37A, FGF12, ENY2, ZNF790, RNF146, MTERF2, CNNM2, CDC26, ZNF271P, CACNA1D, MCEE, HMGN5, ZBED11, ACYP2, NAA20, TIMM10B, PAX6, SLC25A14, TOMM7, RSPH1, CIMIP6, TCEAL1, GRIA3, C18ORF21, RP11-385J1.3,
DYNC2LI1, CNBD2, ZNF830, CFAP36, ERVK3-1, RBX1, EXOG, AIG1, BRK1, RPS6KA6, CRYZL1, NDUFA10, ARMCX7P, RWDD1, WDR5B, NFU1, BBIP1, KRT222, IMMP2L, FAM153CP, NUDCD2, RAP1A, LRRC74BNL, PKNOX1, TSGA10,
DPPA5P1, MRPS18C, RP11-434D12.1, ZKSCAN7, TMEM196, NBDY, HDHD2, YAE1, KIF9, PLAGL1, PIGP, MCMDC2, PHOSPHO2, CEP126, PIN4, ICA1L, ANKRD39, TTC32, CMC1, HOPX, PCP4, HMGN3, HPF1, MKKS, LYRM9,
C17orf75, VSNL1, GNG10, VAMP4, PDK3, FAIM, NDUFS4, VAMP2, DDTL, LSM6, SMIM11, SERF1A, CARF, RP11-278J20.2, ZNF404, SCN3B, SLC6A4, CNOT4, GTF2H5, MPC1, YBEY, SMIM11B, NIT2, TXNL1, ZNF583,
VSTM2A, SMDT1, GLRX, PLGRKT, HINT1, ZNF706, NDUFAF5, MAPK10, FMC1, MPLKIP, RAB3C, AMZ2P1, ZNF34, CEP63, NDUFB5, LYG2, ELP4, SIRT5, LRRC75A, TMEM42, ESRRG, ATG10, DMAC1, AUH, NUP42,
SPDYA, RSPH9, IFT20, CIMIP2A, COX7C, CRBN, CSTF3, ATP6V0E1, ZNF85, ZNF253, TMEM14A, HSCB, RP11-722G7.1, SYNGR4, RGS7, STXBP1, SMIM26, FAM229B, ALG13, NOAZFP, NDUFB6, LSM1, UQCC2, TATDN3, FABP5,
RRAGB, ZNF781, RP11-193E15.4, RP11-19G24.2, DNAJC19, SS18L2, EPB41L3, SOX5, ZNG1C, METTL23, RPL17-C18orf32, ZDHHC14, RNF32, RNF7, LPAR4, PGR, RP11-460G11.2, SEM1, USP45, CTC-260F20.3, NDUFA5, ETF1P2, FAR2P2, SRP19, PABIR1,
LSM3, MYT1, ZNF576, UNC79, NKAPL, STX8, PLEKHA3, CTD-2550O8.5, SMIM19, UQCC5, TRAPPC2B, MBD4, RP11-864N7.2, CCDC152, SPCS1, TCEAL3, TM2D3, MICOS10, ISL1, TBPL1, KGD4, SHISAL2B, MRPS14, LSMEM2, CTA-246H3.8,
FRRS1L, ATP5F1AP2, ACTR10, ELAVL4, C8orf44, WASHC3, FSCN3, RP11-558O12.1, VPS29, SERPINA10, RPL31, AC096775.2, IMMP1L, ZFP14, NEUROD1, ATAD3C, CACNA2D2, MEIS2, BIVM, COMMD1, NPM1P30, MBD5, C18orf32, ATP5PF, KCNJ2,
ELAC1, C1D, DNAJC24, BEX5, COX7A2L, ERMARD, ZNHIT3, CPNE4, EBAG9, IER3IP1, RPL3P4, GET1, PIPOX, LYRM7, NDUFB2, ST8SIA3, QDPR, ZNG1A, COX7A2, C8orf76, DYNLT2B, PIAS1, TMEM68, SWSAP1, SLC12A5
